# AGPAT9

Organism: Homo sapiens
Source: miEAA, NPInter mature

microRNAs (5):
hsa-miR-22-3p, hsa-miR-345-5p, hsa-miR-515-3p, hsa-miR-519e-3p, hsa-miR-558
